Organism: Danio rerio
Source: Gene Ontology annotations
Aspect: molecular function
Evidence codes: IBA biological aspect of ancestor; IEA electronic annotation

Genes annotated directly (4):
- si:dkey-126h10.1 (si:dkey-126h10.1): enables, IEA
- slc38a5a (solute carrier family 38 member 5a): enables, IBA
- slc25a38a (solute carrier family 25 member 38a): enables, IEA; IBA
- slc25a38b (solute carrier family 25 member 38b): enables, IEA; IBA

Further genes annotated to more specific terms (1):
- slc38a2 (solute carrier family 38 member 2)

GO term: glycine transmembrane transporter activity
Enables the transfer of glycine from one side of a membrane to the other. Glycine is aminoethanoic acid.
Identifier: GO:0015187
Parent terms: is a neutral L-amino acid transmembrane transporter activity; is a carboxylic acid transmembrane transporter activity
Child terms with annotated genes: glycine:sodium symporter activity (1)
